congenital nongoitrous hypothyroidism 1
Rattus norvegicus, Rat Genome Database disease ontology annotations

A congenital hypothyroidism that has material basis in mutation in the TSHR gene on chromosome 14q31.

Identifier: DOID:0070126
Synonyms: CHNG1; HYPOTHYROIDISM DUE TO TSH RECEPTOR MUTATIONS; Hypothyroidism, Nonautoimmune
Parent terms: is a autosomal recessive disease; is a Congenital Nongoitrous Hypothyroidism
Evidence codes: ISO sequence orthology

Genes annotated directly (1):
- Tshr (thyroid stimulating hormone receptor): ISO from CTD; ISO from OMIM
